Set: GOBP_MACROPHAGE_DERIVED_FOAM_CELL_DIFFERENTIATION
Species: Mus musculus
Database: MSigDB 2026.2.Mm, GO biological process
Description: macrophage derived foam cell differentiation
Exact source: GO:0010742

Members (31):
Abca5, Abcg1, Adipoq, Agt, Agtr1a, Agtr1b, Alox8, Apob, Cd36, Crp, Csf1, Csf2, Hbp1, Il18, Il1b, Itgav, Itgb3, Lpl, Mapk9, Msr1, Nfkb1, Nfkbia, Pla2g3, Pla2g5, Ppara,
Pparg, Prkch, Selenok, Soat1, Tnf, Wnt5a
